Disease: 3-hydroxyisobutryl-CoA hydrolase deficiency
Species: Homo sapiens
Database: Rat Genome Database disease ontology annotations
Description: An amino acid metabolic disorder characterized by severely delayed psychomotor development, neurodegeneration, increased lactic acid, and brain lesions in the basal ganglia that has material basis in homozygous or compound heterozygous mutation in the HIBCH gene on chromosome 2q32.
Identifier: DOID:0060949
Synonyms: 3-hydroxyisobutyryl-CoA hydrolase deficiency; Beta-Hydroxyisobutyryl CoA Deacylase Deficiency; HIBCHD; HIBCH Deficiency; Methacrylic Acid Toxicity; Methacrylic Aciduria
Parent terms: is a autosomal recessive disease; is a Multiple Abnormalities; is a amino acid metabolic disorder
Evidence codes: EXP inferred from experiment; IAGP association of genotype and phenotype

Genes annotated directly (2):
- HIBCH (3-hydroxyisobutyryl-CoA hydrolase): EXP from CTD; IAGP from ClinVar; IAGP from OMIM; 9 more
- MAFB (MAF bZIP transcription factor B): IAGP from ClinVar PMID:25741868
